Organism: Canis lupus familiaris
Source: Gene Ontology annotations
Aspect: cellular component
Evidence codes: IBA biological aspect of ancestor; IEA electronic annotation

Genes annotated directly (2):
- CDC37 (cell division cycle 37, HSP90 cochaperone): part of, IBA; IEA
- HSP90AA1 (heat shock protein 90 alpha family class A member 1): part of, IEA

GO term: HSP90-CDC37 chaperone complex
A protein kinase chaperone complex required for the proper folding, maturation and stabilization of target proteins (mostly signaling protein kinases, some steroid hormone receptors), usually during or immediately after completion of translation. The highly conserved, phosphorylated CDC37-Ser13 (vertebrates) or cdc37-Ser14 (yeast) is essential for complex assembly and target protein binding. CDC37-Ser13 (Ser14) is phosphorylated by Casein kinase II (CK2), which in turn is a target of CDC37 creating a positive feedback loop. Complex binding also prevents rapid ubiquitin-dependent proteosomal degradation of target proteins.
Identifier: GO:1990565
Parent terms: is a protein folding chaperone complex; part of cytoplasm
